Organism: Escherichia coli K-12
Source: Gene Ontology annotations
Aspect: molecular function
Evidence codes: IBA biological aspect of ancestor; IDA direct assay; IEA electronic annotation; IEP expression pattern; IMP mutant phenotype; ISS sequence or structural similarity; NAS non-traceable author statement; RCA reviewed computational analysis; TAS traceable author statement

Genes annotated directly (61):
- fabR (DNA-binding transcriptional repressor FabR): enables, IDA PMID:11160901; IDA PMID:11859088; IEA
- xapR (DNA-binding transcriptional activator XapR): enables, IDA PMID:7559336; IEA; IBA; ISS PMID:2201776
- allR (DNA-binding transcriptional repressor AllR): enables, IDA PMID:10601204; IDA PMID:16546208; IBA
- xylR (DNA-binding transcriptional dual regulator XylR): enables, IDA PMID:26527647; IDA PMID:9371449; IEA; IBA
- envR (DNA-binding transcriptional repressor EnvR): enables, IMP PMID:18567659; IBA; IEA
- yebK (DNA-binding transcriptional repressor YebK): enables, IDA PMID:26121029; IEA; IBA
- allS (DNA-binding transcriptional activator AllS): enables, IDA PMID:12460564; IEA; IBA
- nac (DNA-binding transcriptional dual regulator Nac): enables, IDA PMID:11121068; IDA PMID:9495755; IEA; IBA
- mlrA (DNA-binding transcriptional activator MlrA): enables, IDA PMID:20874755; IEA; IBA
- kdgR (DNA-binding transcriptional repressor KdgR): enables, IDA PMID:15659677; IDA PMID:4359651; IMP PMID:4359651; IBA
- glrR (DNA-binding transcriptional activator GlrR): enables, IDA PMID:19843219
- gadW (DNA-binding transcriptional dual regulator GadW): enables, IDA PMID:12446650; IEA; IBA
- asnC (DNA-binding transcriptional dual regulator AsnC): enables, IDA PMID:2864330; IBA; ISS PMID:2864330
- hcaR (DNA-binding transcriptional dual regulator HcaR): enables, IDA PMID:11200225; IEA; IBA
- appY (DNA-binding transcriptional activator AppY): enables, IMP PMID:15225322; IDA PMID:8626281; IDA PMID:9079897; IEA; 1 more
- adiY (DNA-binding transcriptional activator AdiY): enables, IDA PMID:8704970; IEA; IBA; ISS PMID:8704970
- csqR (DNA-binding transcriptional dual regulator CsqR): enables, IEP PMID:29453395; IEA
- sutR (DNA-binding transcriptional dual regulator SutR): enables, IDA PMID:25406449; IEP PMID:25406449; IBA
- rtcR (DNA-binding transcriptional activator RtcR): enables, IEA; ISS PMID:9738023
- cueR (DNA-binding transcriptional dual regulator CueR): enables, IDA PMID:11136469; IEA; IBA
- mngR (DNA-binding transcriptional repressor MngR): enables, IDA PMID:14645248; IDA PMID:7805834; IEA
- atoC (DNA-binding transcriptional activator/ornithine decarboxylase inhibitor AtoC): enables, IDA PMID:2883171; ISS PMID:8346225
- ada (DNA-binding transcriptional dual regulator/DNA repair protein Ada): enables, TAS PMID:12483506; IEA
- iscR (DNA-binding transcriptional dual regulator IscR): enables, IDA PMID:11742080; IDA PMID:16677314; IEA; IBA
- norR (DNA-binding transcriptional dual regulator NorR): enables, IDA PMID:15375149; IEA
- ttdR (DNA-binding transcriptional activator Dan): enables, IDA PMID:16804186; IMP PMID:16804186; IDA PMID:19661178; IEA; 1 more
- bluR (DNA-binding transcriptional repressor BluR): enables, IDA PMID:19240136; IEA; IBA
- ydeO (DNA-binding transcriptional dual regulator YdeO): enables, IDA PMID:25375160; IEP PMID:25375160; IEA; IBA
- zntR (DNA-binding transcriptional activator ZntR): enables, IDA PMID:10048032; IEA; IBA; ISS PMID:8063098
- slyA (DNA-binding transcriptional dual regulator SlyA): enables, IMP PMID:21768111; IEA
- nemR (DNA-binding transcriptional repressor NemR): enables, IDA PMID:18567656; IBA
- gcvA (DNA-binding transcriptional dual regulator GcvA): enables, IDA PMID:7665470; IEA; IBA
- cdaR (DNA-binding transcriptional activator CdaR): enables, IMP PMID:10762278; IBA
- mcbR (DNA-binding transcriptional dual regulator McbR): enables, IDA PMID:18309357; IEA; IBA
- mraZ (DNA-binding transcriptional repressor MraZ): enables, IDA PMID:24659771; IEA; IBA
- caiF (DNA-binding transcriptional activator CaiF): enables, IDA PMID:8631699
- argP (DNA-binding transcriptional dual regulator ArgP): enables, IDA PMID:10600368; IEA; IBA; ISS PMID:2034653
- bglJ (DNA-binding transcriptional regulator BglJ): enables, IDA PMID:8725214; IBA
- rcdA (DNA binding transcriptional dual regulator RcdA): enables, IMP PMID:23233451
- rutR (DNA-binding transcriptional regulator RutR): enables, IDA PMID:17919280; IDA PMID:18515344; IEA; IBA
- nfeR (DNA-binding transcriptional repressor NfeR): enables, IDA PMID:24982304; IBA
- acrR (DNA-binding transcriptional repressor AcrR): enables, IDA PMID:8821940; IEA; IBA
- murR (DNA-binding transcriptional dual regulator MurR): enables, IDA PMID:18723630; IEA; IBA
- treR (DNA-binding transcriptional repressor TreR): enables, IDA PMID:7608078; IBA; ISS PMID:9148912
- ascG (DNA-binding transcriptional repressor AscG): enables, IDA PMID:1630307; IBA; ISS PMID:1630307
- mntR (DNA-binding transcriptional dual regulator MntR): enables, IDA PMID:11466284; IEA
- oxyR (DNA-binding transcriptional dual regulator OxyR): enables, IDA PMID:8483417; IEA; IBA
- fnr (DNA-binding transcriptional dual regulator FNR): enables, IDA PMID:9168602; IEA; IBA
- prpR (DNA-binding transcriptional dual regulator PrpR): enables, IDA PMID:15805526
- hdfR (DNA-binding transcriptional dual regulator HdfR): enables, IDA PMID:10913108; IEA; IBA
- cpxR (DNA-binding transcriptional dual regulator CpxR): enables, IDA PMID:15686558; IDA PMID:16077119; IDA PMID:7883164; IDA PMID:9159398
- arcA (DNA-binding transcriptional dual regulator ArcA): enables, IDA PMID:14711822; IDA PMID:2964639; ISS PMID:2984198
- rhaS (DNA-binding transcriptional activator RhaS): enables, IMP PMID:15342598; IEA; IBA
- dmlR (DNA-binding transcriptional regulator DmlR): enables, IMP PMID:20233924; IEA; IBA
- kdpE (DNA-binding transcriptional dual regulator KdpE): enables, IDA PMID:1630316
- prlF (antitoxin PrlF): enables, IDA PMID:17706670; IEA
- feaR (DNA-binding transcriptional activator FeaR): enables, IDA PMID:8631685; IEA; IBA
- abgR (putative LysR-type DNA-binding transcriptional regulator AbgR): enables, IEA; RCA PMID:9829935
- hprR (DNA-binding transcriptional dual regulator HprR): enables, IDA PMID:25568260
- nsrR (DNA-binding transcriptional regulator NsrR): enables, IBA; IEA
- pdhR (DNA-binding transcriptional dual regulator PdhR): enables, IDA PMID:7783622; IDA PMID:8057842; IDA PMID:8262214; IEA; 2 more

Genes annotated directly: enables, IEA (67):
ulaR, malT, yahB, marR, marA, fecI, yeiE, ygaV, deoR, srlR, lysR, ybhD, ygbI, nikR, yhaJ, nagC, argR, aaeR, putA, yidP, punR, yfeR, ybeF, rpoE, yafC,
ptrR, cbl, nimR, rpoH, rob, yihL, fis, dcuR, arsR, agaR, yqhC, yjiR, leuO, dpiA, yiaU, cysB, yeeY, phnF, ydcR, yfiE, yfjR, soxS, metR, frlR, hypT,
yidZ, nusA, yciT, mprA, ilvY, rpoS, sgcR, ydjF, fucR, rpoD, trpR, fliA, GgaR, metJ, tdcA, ydcI, citR

Genes annotated directly: enables, IEA; IBA (44):
rspR, fadR, ypdC, lgoR, gadX, envY, eutR, dsdC, lrhA, perR, ycaN, chbR, ydiP, dgoR, slmA, araC, rclR, rhaR, glcC, yidL, ybcM, zur, uidR, alsR, exuR,
lldR, yfhH, cecR, cynR, srsR, melR, crp, rcdB, nhaR, betI, soxR, nanR, yieP, yijO, pgrR, ynfL, glaR, uxuR, fur

Genes annotated directly: enables, IBA (34):
yefM, yafN, rcsB, galS, gntR, iclR, narL, malI, rbsR, torT, cytR, cra, purR, yjjQ, bdcR, yfaX, lrp, idnR, decR, ebgR, comR, uvrY, yjhI, uhpA, puuR,
narP, galR, yeiL, ycjW, ytfH, plaR, mhpR, lacI, xynR

Complexes and other annotated entities (9):
- gadE-rcsB DNA-binding transcription factor complex: enables, IDA PMID:20189963
- H-NS complex, dimeric: enables, NAS PMID:12592399
- H-NS complex, tetrameric: enables, NAS PMID:12592399
- H-NS-Cnu transcription factor complex: enables, NAS PMID:15458420
- H-NS-Hha transcription factor complex: enables, NAS PMID:10778755
- MalT transcriptional activator complex: enables, IDA PMID:37582800
- matA-rcsB DNA-binding transcription factor complex: enables, IDA PMID:26635367
- modE transcription regulation complex: enables, IDA PMID:9044285
- pspAF transcription regulation complex: enables, IDA PMID:29906279

Further genes annotated to more specific terms (28):
- frmR (DNA-binding transcriptional repressor FrmR)
- hupA (DNA-binding protein HU-alpha)
- hipA (serine/threonine-protein kinase toxin HipA)
- umuD (DNA polymerase V protein UmuD)
- rcnR (DNA-binding transcriptional repressor RcnR)
- phoP (DNA-binding transcriptional dual regulator PhoP)
- hipB (antitoxin/DNA-binding transcriptional repressor HipB)
- glnG (DNA-binding transcriptional dual regulator NtrC)
- hupB (DNA-binding protein HU-beta)
- stpA (DNA-binding transcriptional repressor StpA with RNA chaperone activity)
- ymfK (putative repressor protein YmfK)
- ygeV (putative sigma(54)-dependent transcriptional regulator YgeV)
- rpoN (RNA polymerase sigma factor RpoN)
- tyrR (DNA-binding transcriptional dual regulator TyrR)
- hyfR (DNA-binding transcriptional activator HyfR)
- H-NS
- relE (mRNA interferase toxin RelE)
- fhlA (DNA-binding transcriptional activator FhlA)
- alaS (alanine--tRNA ligase/DNA-binding transcriptional repressor)
- csgD (DNA-binding transcriptional dual regulator CsgD)
- ihfA (integration host factor subunit alpha)
- relB (antitoxin/DNA-binding transcriptional repressor RelB)
- zraR (DNA-binding transcriptional activator ZraR)
- dhaR (DNA-binding transcriptional dual regulator DhaR)
- pspF (DNA-binding transcriptional dual regulator PspF)
- lexA (DNA-binding transcriptional repressor LexA)
- ihfB (integration host factor subunit beta)
- racR (DNA-binding transcriptional regulator RacR)

GO term: DNA-binding transcription factor activity
A transcription regulator activity that modulates transcription of gene sets via selective and non-covalent binding to a specific double-stranded genomic DNA sequence (sometimes referred to as a motif) within a cis-regulatory region. Regulatory regions include promoters (proximal and distal) and enhancers. Genes are transcriptional units, and include bacterial operons.
Identifier: GO:0003700
Synonyms: DNA binding transcription factor activity; gene-specific transcription factor activity; sequence-specific DNA binding transcription factor activity
Parent terms: is a transcription regulator activity
Child terms with annotated genes: DNA-binding transcription activator activity (42); DNA-binding transcription repressor activity (30); sigma factor activity (7); ligand-modulated transcription factor activity (11)
